# carnitine-acylcarnitine translocase deficiency

Organism: Danio rerio
Source: Alliance of Genome Resources disease annotations
Evidence codes: IEA electronic annotation

A lipid metabolism disorder characterized by impaired long-chain fatty acid ozidation resulting in fasting-induced hypoketotic hypoglycemia, hyperammonemia, elevated creatine kinase and transaminases, dicarboxylic aciduria, very low free carnitine and abnormal acylcarnitine profile with marked elevation of the long-chain acylcarnitines that has material basis in homozygous or compound heterozygous mutation in the SLC25A20 gene on chromosome 3p21.31.

Associated genes (1):
- slc25a20 (solute carrier family 25 member 20): implicated via orthology, IEA based on SLC25A20 (Hsa)

Identifier: DOID:0111585
Synonyms: CACTD; CACT Deficiency; Carnitine-Acylcarnitine Carrier Deficiency; SLC25A20-RELATED CONDITION
Parent terms: is a autosomal recessive disease; is a lipid metabolism disorder
